Organism: Homo sapiens
Source: Harmonizome dataset DISEASES Text-mining Gene-Disease Association Evidence Scores 2025
Set type: disease
Association: gene-disease associations from automated text-mining of biomedical literature
Measurement: association by text-mining

Genes (253):
FH COL4A6 COL4A5 FLCN SDHB SDHD TFE3 SDHA MED12 HIF1A ELOC SDHAF2 EPAS1 SDHC SETD2 PBRM1 KEAP1 IDH1 IDH2 TFEB CALD1 COL4A4 TSC2 HMGA2 MTOR
SLC2A1 LDHA MITF COL4A3 ACO2 BAP1 SMARCB1 ARMC5 VHL MET KIT EGLN1 AMACR PTEN TP53 NFE2L2 CA9 FNIP1 TMEM127 PDE11A MME MDH2 PGR CDKN2A GNRH1
EIF5B MEN1 ASL CUL3 ANO1 NF2 PDE8B FNIP2 KDM5C ACO1 EGLN2 L2HGDH KRT7 KDM4B ARNT ALK PAX8 ESR1 ACLY PKM MYC KDM4A CD34 PIK3CA TSC1
BET1L PLD5 CUL2 ELOB AKT1 CS PRKAR1A D2HGDH EGLN3 PGD ESPN PDK1 GLS TGFA SLC25A11 PIK3CG PIK3CB PIK3CD SLC1A5 RET ASPSCR1 STK11 RGS7 GLS2 KDM2B
ARID1A NF1 BRCA1 KDM6A SLC16A4 EGFR IDH3B CDH16 NQO1 PMS2 SLC16A3 BRCA2 MSH2 ASS1 AKR1B10 CDC73 CYP19A1 KRAS SDHAF1 PC MSH6 ATM CD274 SUCNR1 PLAG1
CHEK2 RBX1 IREB2 ACSS2 ATRX CTSK BRAF H3-3B ACSS1 TERT OGDH MLH1 VHLL PFKM CTNNB1 ADSL MC2R WDR64 HMOX1 WT1 COL4A2 SMARCA4 FASN PARP1 TET2
IRS4 H3-4 H3C13 H3-5 H3C12 KRT20 H6PD SLC7A11 RAD51B TNRC6B SLC49A4 TIGAR G6PD CCND1 P4HA2 P4HA1 PDGFRA GPX4 TALDO1 KDR ZEB1 FBP1 PDP2 KIF1B TFAM
CSDE1 ME1 HIF3A HRAS HOOK2 COL4A1 COXFA4L2 PFKFB3 HK2 ABL1 GAPDH NEIL2 BNIP3 PECAM1 SLC2A3 HGF H2AZ1 AXL NFU1 SIRT3 PRKACA PALB2 PRKACB GLRX2 EPO
SIRT5 BCL2 SFPQ TKTL2 RPTOR MAX CALB2 NONO CDH1 TKTL1 VSTM2A TGFB1 PRKDC STRN TKT SIRT4 HHATL PRKAB1 TET1 CDK8 IDH3A TXN HOOK1 FANCM KMT2D
HELLS CARMIL2 NFE2 CTLA4 EXO1 CYCS GNAS CDK4 IFNA1 YEATS4 PHGDH IL2 PAX2 MTHFD2 PDP1 GRIPAP1 SLC25A1 MUTYH SHMT2 MITD1 SRC RHEB GOT2 PDC GATA3
SMARCC1 BARD1 FTL

Gene list: Leiomyomatosis
